Set: bicellular tight junction
Species: Homo sapiens
Database: Harmonizome dataset GO Cellular Component Annotations 2025
Link: http://amigo.geneontology.org/amigo/term/GO:0005923
Set type: cellular component
Association: gene-cellular component associations from curated gene annotations
Measurement: association by literature curation

Genes (82):
- CLDN2 (claudin 2)
- CLDN24 (claudin 24)
- YBX3 (Y-box binding protein 3)
- CGN (cingulin)
- WNK4 (WNK lysine deficient protein kinase 4)
- CLDN4 (claudin 4)
- PARD6B (par-6 family cell polarity regulator beta)
- MICALL2 (MICAL like 2)
- MARVELD3 (MARVEL domain containing 3)
- RAP2C (RAP2C, member of RAS oncogene family)
- CDH5 (cadherin 5)
- CLDN34 (claudin 34)
- VAPA (VAMP associated protein A)
- CLDN5 (claudin 5)
- TJP2 (tight junction protein 2)
- OCEL1 (occludin/ELL domain containing 1)
- FRMPD2 (FERM and PDZ domain containing 2)
- FRMD4B (FERM domain containing 4B)
- CLDN12 (claudin 12)
- CLDN7 (claudin 7)
- JAML (junction adhesion molecule like)
- EPCAM (epithelial cell adhesion molecule)
- CYTH3 (cytohesin 3)
- WNK3 (WNK lysine deficient protein kinase 3)
- AOC1 (amine oxidase copper containing 1)
- CLDN8 (claudin 8)
- TGFBR1 (transforming growth factor beta receptor 1)
- PARD6A (par-6 family cell polarity regulator alpha)
- OCLN (occludin)
- MARVELD2 (MARVEL domain containing 2)
- FRMD4A (FERM domain containing 4A)
- CLDN19 (claudin 19)
- ANK3 (ankyrin 3)
- UBN1 (ubinuclein 1)
- ECT2 (epithelial cell transforming 2)
- CLDN18 (claudin 18)
- CLDN20 (claudin 20)
- PARD3 (par-3 family cell polarity regulator)
- RIGI (RNA sensor RIG-I)
- USP53 (ubiquitin specific peptidase 53)
- AMOTL1 (angiomotin like 1)
- IGSF5 (immunoglobulin superfamily member 5)
- RAB13 (RAB13, member RAS oncogene family)
- CLDN10 (claudin 10)
- F11R (F11 receptor)
- CLDN22 (claudin 22)
- CLDN1 (claudin 1)
- LNX1 (ligand of numb-protein X 1)
- CYTH1 (cytohesin 1)
- CLMP (CXADR like cell adhesion molecule)
- EPPK1 (epiplakin 1)
- AMOT (angiomotin)
- CLDN9 (claudin 9)
- PATJ (PATJ crumbs cell polarity complex component)
- CLDN14 (claudin 14)
- SHROOM2 (shroom family member 2)
- CLDN6 (claudin 6)
- CLDN11 (claudin 11)
- CLDN23 (claudin 23)
- SH3BP1 (SH3 domain binding protein 1)
- JAM3 (junctional adhesion molecule 3)
- RAPGEF2 (Rap guanine nucleotide exchange factor 2)
- CLDN25 (claudin 25)
- MPP7 (MAGUK p55 scaffold protein 7)
- CLDN15 (claudin 15)
- STRN (striatin)
- DLG1 (discs large MAGUK scaffold protein 1)
- PROC (protein C, inactivator of coagulation factors Va and VIIIa)
- CLDN17 (claudin 17)
- TBCD (tubulin folding cofactor D)
- RAP2B (RAP2B, member of RAS oncogene family)
- MAGI2 (membrane associated guanylate kinase, WW and PDZ domain containing 2)
- CXADR (CXADR cell adhesion molecule)
- CLDN16 (claudin 16)
- CLDN3 (claudin 3)
- POF1B (POF1B actin binding protein)
- POPDC1 (popeye domain cAMP effector 1)
- MTDH (metadherin)
- CGNL1 (cingulin like 1)
- AMOTL2 (angiomotin like 2)
- TJP1 (tight junction protein 1)
- TJP3 (tight junction protein 3)
